GO term: lipase activity
Species: Mus musculus
Database: Gene Ontology annotations
Description: Catalysis of the hydrolysis of a lipid.
Identifier: GO:0016298
Parent terms: is a hydrolase activity, acting on ester bonds
Child terms with annotated genes: sterol ester esterase activity (19); triacylglycerol lipase activity (21); monoacylglycerol lipase activity (19); galactolipase activity (1); diacylglycerol lipase activity (12); phospholipase activity (105)
Aspect: molecular function
Evidence codes: IBA biological aspect of ancestor; IDA direct assay; IEA electronic annotation; ISO sequence orthology; ISS sequence or structural similarity; TAS traceable author statement

Genes annotated directly (7):
- Aadac (arylacetamide deacetylase): enables, TAS PMID:11481320
- Abhd11 (abhydrolase domain containing 11): enables, ISS; IEA; ISO
- Daglb (diacylglycerol lipase, beta): enables, IDA PMID:23103940; IEA; ISO
- Lipa (lipase A, lysosomal acid type): enables, ISO; IEA
- Lipc (lipase C, hepatic type): enables, IDA PMID:12975454; IDA PMID:15995171; IEA
- Lipe (lipase E, hormone sensitive type): enables, IDA PMID:23066022; IEA
- Notum (notum palmitoleoyl-protein carboxylesterase): enables, IDA (has input Wnt3a) PMID:30622831

Genes annotated directly: enables, IEA; ISO (4):
Lypla1 Pnlip Pnliprp1 Pnliprp2

Genes annotated directly: enables, IEA (7):
- Ldah (lipid droplet associated hydrolase)
- Lipg (lipase G, endothelial type)
- Liph (lipase H)
- Lipi (lipase I)
- Lpl (lipoprotein lipase)
- Pla1a (phospholipase A1 member A)
- Plb1 (phospholipase B1)

Genes annotated directly: enables, IBA (5):
- Fam135a (family with sequence similarity 135, member A)
- Fam135b (family with sequence similarity 135, member B)
- Lipk (lipase family member K)
- Lipn (lipase family member N)
- Lipm (lipase family member M)

Further genes annotated to more specific terms (116):
Plch1, Pla2g1b, Abhd16a, Proca1, Plcb4, Pld1, Pld3, Ces1h, Ccr1l1, Abhd6, Napepld, Plcg2, Abhd2, Plcg1, Plbd2, Abhd8, Smpd4, Oc90, Gpld1, Lypla2, Abhd5, Plbd1, Smpdl3b, Ces1a, Abhd16b,
Pla2g4b, Pld2, Ces1e, Gdpd3, Plaat5, Plcz1, Pla2g4a, Pnpla2, Ces1g, Plcd3, Pla2g4d, Pla2g2e, Smpd2, Pla2g6, Ccr1, Pla2g7, Pla2g4c, Enpp2, Pnpla7, Ddhd1, Pla2g3, Sgms1, Sgms2, Mgll, Plce1,
Pla2g10, Pla2g12b, Pla2g4f, Pla2g2c, Abhd4, Pla2g2f, Lipf, Sec23ip, Pnpla8, Prdx6, Smpd5, Ephx1, Gdpd1, Pla2g5, Lipo4, Lipo2, Pla2g12a, Lipo1, Pld4, Pitpnm3, Smpd1, Gm8978, Plcd4, Abhd12b, Pnpla3,
Gde1, Plch2, Aspg, Ces1d, Cel, Lcat, Plcl1, Pla2g2d, Faah, Ces1c, Smpd3, Plcb3, Gdpd2, Ces1f, Plcb1, Ddhd2, Nceh1, Enpp7, Hmox1, Phospho1, Plaat1, Abhd15, Abhd3, Gdpd5, Gdpd4,
Pnpla6, Pnpla5, Abhd12, Pla2g15, Ccl5, Ces1b, Plaat3, Pgap6, Dgat1, Dagla, Pla2g4e, Plcd1, Plcl2, Pld6, Prdx6b, Plcb2
